# adenosylhomocysteinase activity

Organism: Rattus norvegicus
Source: Gene Ontology annotations
Aspect: molecular function
Evidence codes: IBA biological aspect of ancestor; IDA direct assay; IEA electronic annotation; ISO sequence orthology

Catalysis of the reaction: S-adenosyl-L-homocysteine + H2O = adenosine + L-homocysteine.

Genes annotated directly (2):
- Ahcy (adenosylhomocysteinase): enables, IDA PMID:11741948; IDA PMID:11927587; IEA; IBA; 1 more
- ENSRNOG00000063861: enables, IEA; IBA

Shown not to apply (1):
- Ahcyl1 (adenosylhomocysteinase-like 1): enables, IBA; ISO

Identifier: GO:0004013
Parent terms: is a hydrolase activity, acting on carbon-sulfur bonds
